Disease: spermatogenic failure 24
Species: Mus musculus
Database: Alliance of Genome Resources disease annotations
Description: A spermatogenic failure characterized by multiple morphologic abnormalities of the flagella, malformed sperm heads, and very low sperm counts that has material basis in homozygous or compound heterozygous mutation in the CFAP69 gene on chromosome 7q21.13.
Identifier: DOID:0111929
Synonyms: CFAP69-RELATED CONDITION; SPGF24
Parent terms: is a autosomal recessive disease; is a spermatogenic failure
Evidence codes: IEA electronic annotation; TAS traceable author statement

Associated genes (1):
- Cfap69 (cilia and flagella associated protein 69): implicated, TAS (Cfap69<tm1b(KOMP)Wtsi>) PMID:29606301; TAS (Cfap69<em1Fzh>) PMID:30415212 | implicated via orthology, IEA based on CFAP69 (Hsa)
